regulation of T cell differentiation
Danio rerio, Gene Ontology annotations

Any process that modulates the frequency, rate or extent of T cell differentiation.

Identifier: GO:0045580
Synonyms: regulation of T lymphocyte differentiation; regulation of T-cell differentiation; regulation of T-lymphocyte differentiation
Parent terms: is a regulation of lymphocyte differentiation; is a regulation of T cell activation
Regulates: regulates T cell differentiation
Child terms with annotated genes: regulation of T cell differentiation in thymus (2); negative regulation of T cell differentiation (2); positive regulation of T cell differentiation (4); regulation of regulatory T cell differentiation (3); regulation of alpha-beta T cell differentiation (5)
Aspect: biological process
Evidence codes: IEA electronic annotation; IGI genetic interaction; IMP mutant phenotype; ISS sequence or structural similarity

Genes annotated directly (5):
- bcl6aa (BCL6 transcription repressor aa): involved in, IEA
- ndrg1b (N-myc downstream regulated 1b): acts upstream of or within, IGI with cyria PMID:27827822
- irf7 (interferon regulatory factor 7): acts upstream of or within, IGI with ZFIN:ZDB-MRPHLNO-141229-2, ZFIN:ZDB-MRPHLNO-150804-5 PMID:24165894
- cyria (CYFIP related Rac1 interactor A): acts upstream of or within, IGI with ndrg1b PMID:27827822; IMP PMID:27827822
- mettl3 (methyltransferase like 3): involved in, ISS

Further genes annotated to more specific terms (10):
ambra1a ambra1b brd4 kat2a loxl3a loxl3b med14 opa1 phf6 sh3rf1
